ZNF100 (zinc finger protein 100)
Homo sapiens, ChEA3, ARCHS4 co-expression library

Content: the 300 genes whose expression follows the factor's most closely across public RNA-seq samples

Co-expressed genes (300):
PCDHB1, PGBD4, TRIM72, ZBTB8B, ZNF891, SDF4, FAM221A, CNR2, NFE2L1, MINK1, NUCB1, CA5A, ZNF850, GANAB, TCF23, SUZ12P1, ZNF431, ZNF320, ZNF713, NPFFR1, KIR3DX1, ZNF793, ATXN7L3, MGAT4B, ZNF26,
SEC61A1, RAB1B, MTHFD2P1, ZNF506, ZBTB8A, MOGS, P4HB, PDE11A, ZNF70, AP4S1, PCDHA4, CDC42BPB, ZSWIM1, GNB1, GNB2, HCAR1, ZNF774, ZNF66, APH1A, ZNF426, SZRD1, TRAF7, ISY1-RAB43, FLII, U2AF2,
CCDC122, ZNF556, TRIM73, ARF3, UPF1, HDLBP, LASP1, GRINA, BCDIN3D, SPATA6L, PPP5D1P, TAOK2, ALG14, MORN3, CAPNS1, BAG6, CHMP4B, PTPA, PPP1R9B, ERCC4, MYO3B, MPV17L, AKT1, CENPB, NELFB,
YKT6, INPPL1, PLXNB2, HMGN1P14, TLCD2, PKD1L2, DNAJC5, RHD, GTF2IRD2, ZNF674, DVL1, PRKCSH, GEMIN6, SLC39A7, TCEANC2, TMEM213, WDR1, OLA1P3, ZNF273, RPGRIP1, HNRNPA1P54, TFAP4, ARHGDIA, MOGAT3, ATP1A4,
MARVELD3, LAMP1, SCAF1, TLE5, OR7D2, ZDHHC15, ZNF8, TMEM266, ZNF716, SBF1, NACC1, TMEM212, PKM, GPR85, INF2, CHPF2, ASB3, ZNF626, RBM22P2, CNOT12, MYO1C, ZNF675, NIBAN2, INTS1, RAB35,
TMEM259, MYH9, FBXO48, SPATA17, HTN1, PRKACA, GLB1L3, TSLIG3C, AP2M1, XPNPEP3, USP5, PDZD7, ZNF527, ZNF665, ADGRD2, LRRC37A, ATP1A1, RAB5C, MRPS17P1, ZNF814, ZNF268, CLPTM1, CIC, TFE3, NOMO2,
SENP2, GIPC1, MCF2L2, APP, HELB, HNRNPUL2-BSCL2, P2RX5-TAX1BP3, CAPN1, NANOG, GDPGP1, SMG5, SLC35E3, PCBD2, ORC4, RNASEH2B, PLEKHM2, RILPL1, TPD52L2, RPS6KA5, ADAM15, SKA1, CEP43, METTL21A, INO80C, ZNF333,
FOXL2NB, CFAP69, ACBD7, PRPF19, ZNF383, CLSTN1, SH3BP5L, NUGGC, ACTN4, LYRM7, TBC1D9B, ZNF829, IZUMO2, ARFGAP1, RNFT2, HINFP, NOP9, ERF, KIF6, DMAC2L, XKR9, LINC02210, SH2D3A, DAB2IP, PDCD6IPP2,
TMED9, AGO3, SCUBE1, DNAJB2, HERC2P8, ZNF382, HERC2P5, BSG, ACOT11, ASPA, ZC3H7B, LRRC59, PPIL6, FAM168B, SNRNP70, TMEM68, SHOX, PPP1R12C, ZNF562, SLC4A2, ZNF99, ANKRD52, NDST1, ZDHHC5, ATN1,
ACADVL, ZKSCAN3, MMS22L, NMNAT1, FAM228B, HDGF, LHFPL5, C5AR2, WTIP, MEIOC, DGCR2, CYP27C1, BLTP2, CATSPERG, PNPLA6, SCLY, PSPN, CA5B, ZNF37BP, CYSLTR1, LRP10, ANAPC2, AFMID, CLUH, RSRC1,
TEX9, ZBTB7B, BCAS4, RPS6KA4, MPRIP, ZNF519, ZNF738, EIF4G1, ZNF557, ADAMTSL3, CDKL1, GPLD1, PRRC2A, SLC25A16, CANT1, PCNX3, STMND1, ANXA6, LRRC57, PTGR2, ZC3H8, AP1S1, SLC36A2, TMEM184B, CFAP92,
FLNA, GABPB2, WDPCP, TMEM63B, SCYL1, TTC39C, ESRRA, SHISA9, TMEM105, GPR107, FAM227A, COX6B2, POU5F2, CHAF1B, SFXN2, PGAP6, COX18, ZNF785, SEPTIN9, RAD51C, LMF2, KDM5C, GSTO2, RRBP1, CACNA1A
